Organism: Homo sapiens
Source: Enrichr library Virus-Host PPI P-HIPSTer 2020
Set type: human proteins that interact, or are predicted to interact, with a virus or viral protein
Resource: http://phipster.org/

Genes (48):
- ABL1 (ABL proto-oncogene 1, non-receptor tyrosine kinase)
- APP (amyloid beta precursor protein)
- ARHGEF4 (Rho guanine nucleotide exchange factor 4)
- ATM (ATM serine/threonine kinase)
- ATXN3 (ataxin 3)
- B2M (beta-2-microglobulin)
- BAG3 (BAG cochaperone 3)
- BRCA1 (BRCA1 DNA repair associated)
- CD8A (CD8 subunit alpha)
- CDK2 (cyclin dependent kinase 2)
- CSNK2A1 (casein kinase 2 alpha 1)
- EGFR (epidermal growth factor receptor)
- ELAVL1 (ELAV like RNA binding protein 1)
- EP300 (EP300 lysine acetyltransferase)
- EPS15 (epidermal growth factor receptor pathway substrate 15)
- ESR1 (estrogen receptor 1)
- EZR (ezrin)
- FYN (FYN proto-oncogene, Src family tyrosine kinase)
- GRB2 (growth factor receptor bound protein 2)
- HGS (hepatocyte growth factor-regulated tyrosine kinase substrate)
- LYN (LYN proto-oncogene, Src family tyrosine kinase)
- MAP3K1 (mitogen-activated protein kinase kinase kinase 1)
- MSN (moesin)
- MYH9 (myosin heavy chain 9)
- NCK1 (NCK adaptor protein 1)
- PAICS (phosphoribosylaminoimidazole carboxylase and phosphoribosylaminoimidazolesuccinocarboxamide synthase)
- PSMD4 (proteasome 26S subunit ubiquitin receptor, non-ATPase 4)
- RAD23B (RAD23 nucleotide excision repair protein B)
- RB1 (RB transcriptional corepressor 1)
- RBL1 (RB transcriptional corepressor like 1)
- RBL2 (RB transcriptional corepressor like 2)
- SFN (stratifin)
- SPTAN1 (spectrin alpha, non-erythrocytic 1)
- SQSTM1 (sequestosome 1)
- SRC (SRC proto-oncogene, non-receptor tyrosine kinase)
- STAT1 (signal transducer and activator of transcription 1)
- STAT3 (signal transducer and activator of transcription 3)
- SUMO1 (small ubiquitin like modifier 1)
- SUMO2 (small ubiquitin like modifier 2)
- UBC (ubiquitin C)
- UBD (ubiquitin like modifier D)
- UIMC1 (ubiquitin interaction motif containing 1)
- YWHAB (tyrosine 3-monooxygenase/tryptophan 5-monooxygenase activation protein beta)
- YWHAE (tyrosine 3-monooxygenase/tryptophan 5-monooxygenase activation protein epsilon)
- YWHAG (tyrosine 3-monooxygenase/tryptophan 5-monooxygenase activation protein gamma)
- YWHAH (tyrosine 3-monooxygenase/tryptophan 5-monooxygenase activation protein eta)
- YWHAQ (tyrosine 3-monooxygenase/tryptophan 5-monooxygenase activation protein theta)
- YWHAZ (tyrosine 3-monooxygenase/tryptophan 5-monooxygenase activation protein zeta)

Set: Human coronavirus HKU1 nsp3 (gene: orf1ab)
